Organism: Homo sapiens
Source: miEAA, miRTarBase mature

microRNAs (10):
hsa-miR-4430, hsa-miR-3652, hsa-miR-5698, hsa-miR-504-3p, hsa-miR-3135b, hsa-miR-487b-3p, hsa-miR-122-5p, hsa-miR-6499-3p, hsa-miR-5693, hsa-miR-143-5p

microRNA set: TMEM40
